Gene list: PMC11887678-MOL2-19-741-s005.xlsx-E2F1_ChIP_primers-Gene_name_E2F1
Species: Homo sapiens
Database: Harmonizome dataset Rummagene Transcription Factor Associations 2026
Study: PMC11887678
Set type: transcription factor
Association: gene-transcription factor associations from automated text-mining of biomedical literature
Measurement: association by text-mining

Genes (12):
- ACIN1 (apoptotic chromatin condensation inducer 1)
- BCL2L11 (BCL2 like 11)
- CDC6 (cell division cycle 6)
- CFLAR (CASP8 and FADD like apoptosis regulator)
- CPSF3 (cleavage and polyadenylation specific factor 3)
- CPSF4 (cleavage and polyadenylation specific factor 4)
- DIABLO (diablo IAP-binding mitochondrial protein)
- HNRNPA3 (heterogeneous nuclear ribonucleoprotein A3)
- HNRNPM (heterogeneous nuclear ribonucleoprotein M)
- SRSF1 (serine and arginine rich splicing factor 1)
- SRSF3 (serine and arginine rich splicing factor 3)
- SRSF4 (serine and arginine rich splicing factor 4)
